very-long-chain fatty acyl-CoA dehydrogenase activity
Caenorhabditis elegans, Gene Ontology annotations

Catalysis of the reaction: a very-long-chain 2,3-saturated fatty acyl-CoA + H+ + oxidized [electron-transfer flavoprotein] = a very-long-chain (2E)-enoyl-CoA + reduced [electron-transfer flavoprotein]. A very long-chain fatty acid has an aliphatic tail containing more than 22 carbons.

Identifier: GO:0017099
Synonyms: very long-chain-acyl-CoA dehydrogenase activity; very-long-chain acyl-CoA dehydrogenase activity
Parent terms: is a acyl-CoA dehydrogenase activity
Aspect: molecular function
Evidence codes: IBA biological aspect of ancestor; IEA electronic annotation

Genes annotated directly (1):
- acdh-12 (Very long-chain specific acyl-CoA dehydrogenase, mitochondrial): enables, IEA; IBA
